Organism: Mus musculus
Source: Alliance of Genome Resources disease annotations
Evidence codes: IEA electronic annotation

Associated genes (2):
- Nek8 (NIMA (never in mitosis gene a)-related expressed kinase 8): implicated via orthology, IEA based on NEK8 (Hsa)
- Nphp3 (nephronophthisis 3 (adolescent)): implicated via orthology, IEA based on NPHP3 (Hsa)

Disease: renal-hepatic-pancreatic dysplasia
A physical disorder characterized by pancreatic fibrosis, renal dysplasia and hepatic dysgenesis; it is usual fatal soon after birth.
Identifier: DOID:0060259
Synonyms: Ivemark's syndrome; RHPD
Parent terms: is a physical disorder; is a pancreas disease; is a cystic kidney disease; is a liver disease
Child terms with annotated genes: Meckel syndrome 7 (1)
